Organism: Xenopus laevis
Source: Gene Ontology annotations
Aspect: cellular component
Evidence codes: IEA electronic annotation

Genes annotated directly (2):
- phf10.S (PHD finger protein 10 S homeolog): part of, IEA
- actl6a.S (actin like 6A S homeolog): part of, IEA

GO term: npBAF complex
A SWI/SNF-type complex that is found in neural stem or progenitor cells, and in human contains actin and proteins encoded by the ARID1A/BAF250A or ARID1B/BAF250B, SMARCD1/BAF60A, SMARCD3/BAF60C, SMARCA2/BRM/BAF190B, SMARCA4/BRG1/BAF190A, SMARCB1/BAF47, SMARCC1/BAF155, SMARCE1/BAF57, SMARCC2/BAF170, PHF10/BAF45A, ACTL6A/BAF53A genes. The npBAF complex is essential for the self-renewal/proliferative capacity of the multipotent neural stem cells.
Identifier: GO:0071564
Parent terms: is a SWI/SNF superfamily-type complex
